Organism: Bos taurus
Source: Gene Ontology annotations
Aspect: molecular function
Evidence codes: IBA biological aspect of ancestor; IEA electronic annotation

Genes annotated directly (1):
- TALDO1: enables, IEA; IBA

GO term: transaldolase activity
Catalysis of the reaction: sedoheptulose 7-phosphate + D-glyceraldehyde 3-phosphate = D-erythrose 4-phosphate + D-fructose 6-phosphate.
Identifier: GO:0004801
Synonyms: sedoheptulose-7-phosphate:D-glyceraldehyde-3-phosphate glyceronetransferase activity
Parent terms: is a transketolase or transaldolase activity
